# HAND2 (heart and neural crest derivatives expressed 2)

Organism: Homo sapiens
Source: ChEA3 tissue library, pancreas
Content: genes co-expressed with the factor in samples of this tissue

Co-expressed genes (300):
GREM1, NKX2-6, DRP2, FOXR2, LCE2A, KLF17P2, OR51B4, MAGEA11, OR2M4, RP11-166J5.1, RP11-345F18.1, TTC39CP1, MAGEA12, RP11-167P23.4, TERT, NAA11, VENTXP2, OFD1P5Y, HSPB6, PPP4R3C, CSAG1, SMIM43, TECTB, RP11-697E23.1, RP11-560A7.1,
AC126365.1, FGF5, IGFBP4, SP3P, WNT5A, PCOLCE, MAGEC2, NID2, PCDH18, CSPG4, MRPL45P1, NLRP10, GLIS1, RP11-218E15.1, CD33, EMILIN1, ZP3RP, CNTNAP1, MRGPRF, SSX1, ADAMTSL1, SSX8P, THY1, KANK2, AP000705.6,
MYLK, FAM228A, IRAG1, SSC5D, ADGRA2, CLEC11A, HIC1, MYOCD, AOC3, LMOD1, DAAM2, AC087499.5, SMIM21, CPED1, OR51B5, SMTN, PTGER2, TNS1, CSRP1, TBX2, ARMC9, CHRM2, TGFB1I1, CTD-2533K21.3, CNN1,
KCNK2, ZBTB47, SYNPO2, SOHLH2, ELN, HBE1, ITGA11, LOXL1, MYH11, KLHL38, CPXM2, SPARCL1, C1R, DES, HSPB7, SGCA, ADAMTS8, LIMS2, RP11-344N17.15, SIGLEC18P, BNC2, PPP1R12B, MXRA8, ACTG2, ZCCHC24,
MMP2, PODN, RP11-274M17.1, SERPINE1, FBXO32, COL6A2, HMCN2, PLIN4, SORBS1, OR2T33, ITGA7, ASB2, PRELP, CIAO2AP2, CASQ2, TBX3, CHRDL2, SYNM, PAMR1, POPDC2, ANTXR1, ITGA10, CLEC14A, CTIF, MAB21L2,
CALD1, OR51AB1P, RGMA, ADAM33, RP11-388K12.3, MCAM, CTSK, CDH9, MYL9, JPH2, CSAG4, HMCN1, ARHGEF25, TACR2, BOC, TGFBI, ARHGEF17, FBLN2, ANGPTL2, ACTA2, ASPN, HHIP, RBMY2QP, FLNC, COPZ2,
SMYD1, ITGA5, TMEM119, TIMP4, TIE1, CHRDL1, PIP5K1C, SMOC2, LOXL3, PTN, OLFML2B, ATP1A2, NXPH3, NAA16, C4A, SFRP4, EHD2, IFFO1, FOXF1, BCHE, EFEMP2, TWIST1, SCARF2, EVC, RCN3,
TRAM2, COL8A1, CCN4, MSRB3, RBMY1E, PRIMA1, FRMD6, COL6A1, DDR2, LAMA2, SOD3, ENG, PHYHIP, PLN, GS1-69O6.1, SYDE1, NTN1, VWF, MASP1, C1QTNF5, OLFML3, NTM, TAGLN, FBLN5, DMPK,
SRPX, DKK3, RP11-844P9.2, FBXL7, COL12A1, ITPKB, COL6A3, MME, PGM5, CDH13, PCSK7, RP11-100G15.7, ZFHX4, RUSC2, ALDH1B1, CHRNA3, GPAM, LYPD8, FBXL22, CCBE1, HTRA1, TNS2, TMEM204, PRR16, SCN4B,
OR2M2, ABL1, ISLR, C1S, AC073621.2, TSPAN11, TNXB, LRP1, PDLIM3, AEBP1, NCAM2, OR51B8P, CACNA1H, FLNA, STON1, CYP3A7, CTHRC1, DOK1, TPM2, ROBO4, ISM1, FILIP1, OR2T32P, CYB5R3, LAYN,
IGHV1OR16-1, MMP19, CAVIN1, EPYC, FRMD4A, MAP4, OSBPL5, NFATC4, PPP1R12C, DPPA2, LPP, TWIST2, SH3RF3, AR, FIBIN, PDE1A, DSEL, SGCD, OR7E12P, COL16A1, LZTS2, COL3A1, SPEG, GPR176, PHLDB1,
CTD-2533K21.2, ATOH8, CDK15, RP11-109L13.1, CDH5, SPON2, NKX2-3, SYNC, PAGE3, FLT4, ZYX, NFIX, GGT5, NOS3, SRF, DCN, FHOD1, COL1A2, TOM1L2, NRXN2, ARHGAP1, ZNF423, COL8A2, SLC6A15, CLEC3B
